Guide to Pharmacology Chemical Ligands of Receptors
Organism: Homo sapiens
Source: Harmonizome
Chemical ligand-receptor interactions curated by experts

nicotinic acid: HCAR1, HCAR2, HCAR3
  A pyridinemonocarboxylic acid that is pyridine in which the hydrogen at position 3 is replaced by a carboxy group. (Chemical Entities of Biological Interest Ontology, CHEBI_15940)
levallorphan: OPRM1
t-Boc-Met-Leu-Phe: FPR1
rofecoxib: PTGS2
pralnacasan: CASP1
C2-NPY (pig): NPY2R
rosiglitazone: FFAR1, PPARG, TRPC5, TRPM3, TRPM5
OSK1-K16-D20: KCNA3
nalmefene: OPRD1, OPRK1, OPRM1
disopyramide: KCNH2
  A monocarboxylic acid amide that is butanamide substituted by a diisopropylamino group at position 4, a phenyl group at position 2 and a pyridin-2-yl group at position 2. It is used as a anti-arrhythmia drug. (Chemical Entities of Biological Interest Ontology, CHEBI_4657)
cilostazol: PDE3A, PDE3B
  A lactam that is 3,4-dihydroquinolin-2(1H)-one in which the hydrogen at position 6 is substiuted by a 4-(1-cyclohexyl-1H-tetrazol-5-yl)butoxy group. (Chemical Entities of Biological Interest Ontology, CHEBI_31401)
MRL20: PPARG
selegiline: MAOB
fMet-Met-Tyr-Ala-Leu-Phe: FPR1, FPR2, FPR3
exenatide: GLP1R
MRE 3010F20: ADORA3
S24773: MTNR1A, MTNR1B
isothiourea-1t: CXCR4
compound 42 [PMID:22420767]: HCAR2
diphenylboronic anhydride: TRPV1, TRPV2, TRPV3
dapiprazole: ADRA1D
chloroquine: MRGPRX1
  An aminoquinoline that is quinoline which is substituted at position 4 by a [5-(diethylamino)pentan-2-yl]amino group at at position 7 by chlorine. It is used for the treatment of malaria, hepatic amoebiasis, lupus erythematosus, light-sensitive skin eruptions, and rheumatoid arthritis. (Chemical Entities of Biological Interest Ontology, CHEBI_3638)
lysophosphatidylcholine: TRPC5, TRPC6, TRPV2
  A compound resulting from partial hydrolysis of a phosphatidylcholine which removes one of the fatty acid groups. (Chemical Entities of Biological Interest Ontology, CHEBI_60479)
TC-5619: CHRNA7
fenfluramine: TPH1, TPH2
MRS2365: P2RY1
BAY 367620: GRM1
MMK-1: FPR2
theophylline: ADORA1, ADORA2A, ADORA2B, ADORA3
  A dimethylxanthine having the two methyl groups located at positions 1 and 3. It is structurally similar to caffeine and is found in green and black tea. (Chemical Entities of Biological Interest Ontology, CHEBI_28177)
ibudilast: PDE3A, PDE4A, PDE4B, PDE4C, PDE5A
